GO term: germ-line sex determination
Species: Caenorhabditis elegans
Database: Gene Ontology annotations
Description: The determination of sex and sexual phenotype in an organism's germ line.
Identifier: GO:0018992
Parent terms: is a sex determination; part of multicellular organism development
Child terms with annotated genes: primary sex determination, germ-line (5); female germ-line sex determination (2); male germ-line sex determination (3); hermaphrodite germ-line sex determination (23)
Aspect: biological process
Evidence codes: IBA biological aspect of ancestor; IMP mutant phenotype

Genes annotated directly (5):
- gld-3 (Defective in germ line development protein 3): involved in, IMP PMID:15454534; IMP PMID:19461891
- gls-1 (Germline survival defective-1): involved in, IMP PMID:19461891
- mes-4 (Histone-lysine N-methyltransferase mes-4): involved in, IMP PMID:12077420
- tra-2 (Sex-determining transformer protein 2): involved in, IBA
- xtr-1 (MX region of TRA-2 Related): involved in, IBA

Complexes and other annotated entities (1):
- gls-1-gld-3 complex: involved in, IMP PMID:19461891

Further genes annotated to more specific terms (24):
cul-2, cyn-4, ddx-23, fem-1, fem-2, fem-3, fkh-6, fog-2, fog-3, laf-1, mag-1, mog-1, mog-2, mog-3, mog-4, mog-5, rnp-4, tra-1, tra-3, ubxn-1, ubxn-2, ubxn-3, vbh-1, xtr-2
